Organism: Homo sapiens
Source: miEAA, miRTarBase mature

microRNAs (11):
- hsa-miR-10b-5p
- hsa-miR-125a-5p
- hsa-miR-125b-5p
- hsa-miR-130b-5p
- hsa-miR-149-5p
- hsa-miR-197-3p
- hsa-miR-30c-5p
- hsa-miR-328-3p
- hsa-miR-484
- hsa-miR-877-3p
- hsa-miR-99b-5p

microRNA set: ND6
